Organism: Schizosaccharomyces pombe
Source: Gene Ontology annotations
Aspect: biological process
Evidence codes: EXP inferred from experiment; IBA biological aspect of ancestor; IEA electronic annotation; IGI genetic interaction; IMP mutant phenotype

Genes annotated directly (4):
- fsv1 (SNARE Stx8): involved in, IGI with vsl1 PMID:25378562
- myo52 (myosin type V): involved in, IMP PMID:11509236
- vam6 (guanyl-nucleotide exchange factor Vam6): involved in, EXP PMID:22344254; IBA
- vsl1 (SNARE protein Vam7): involved in, IGI with fsv1 PMID:25378562; IEA

Further genes annotated to more specific terms (12):
pbi2, pfa3, pfa5, sec17, vac8, vps1, vps11, vps16, vps33, vps41, ykt6, ypt7

GO term: vacuole fusion
Merging of two or more vacuoles, or of vacuoles and vesicles within a cell to form a single larger vacuole.
Identifier: GO:0097576
Parent terms: is a vacuole organization; is a organelle fusion
Child terms with annotated genes: vacuole fusion, non-autophagic (12)
